# severe congenital neutropenia

Organism: Danio rerio
Source: Alliance of Genome Resources disease annotations
Evidence codes: IEA electronic annotation; TAS traceable author statement

A neutropenia characterized by a maturation arrest of granulopoiesis at the level or promyelocytes and early onset of severe bacterial infections.

Associated genes (10):
- sec61a1a (SEC61 translocon subunit alpha 1a): implicated via orthology, IEA based on SEC61A1 (Hsa)
- hax1 (HCLS1 associated protein X-1): implicated, TAS PMID:32327498
- clpb (ClpB family mitochondrial disaggregase): implicated via orthology, IEA based on CLPB (Hsa)
- srp68 (signal recognition particle 68): implicated via orthology, IEA based on SRP68 (Hsa)
- sec61a1b (SEC61 translocon subunit alpha 1b): implicated via orthology, IEA based on SEC61A1 (Hsa)
- gfi1ab (growth factor independent 1A transcription repressor b): implicated via orthology, IEA based on Gfi1 (Mmu)
- gfi1aa (growth factor independent 1A transcription repressor a): implicated via orthology, IEA based on Gfi1 (Mmu)
- copz1 (coat protein complex I subunit zeta 1): implicated via orthology, IEA based on COPZ1 (Hsa)
- csf3r (colony stimulating factor 3 receptor): implicated, TAS PMID:28281657 | implicated via orthology, IEA based on CSF3R (Hsa) | marker via orthology, IEA based on CSF3R (Hsa)
- dbf4 (DBF4-CDC7 kinase regulatory subunit): implicated via orthology, IEA based on DBF4 (Sce)

Further genes annotated to more specific terms (8):
- cxcr2 (C-X-C motif chemokine receptor 2)
- g6pc3 (glucose-6-phosphatase catalytic subunit 3)
- jagn1a (jagunal vesicle mediated transporter 1a)
- jagn1b (jagunal vesicle mediated transporter 1b)
- srp54 (signal recognition particle 54)
- vps45 (vacuolar protein sorting 45 homolog)
- wasa (WASP actin nucleation promoting factor a)
- wasb (WASP actin nucleation promoting factor b)

Identifier: DOID:0050590
Synonyms: congenital neutropenia; primary neutropenia; severe infantile genetic agranulocytosis; severe infantile genetic neutropenia
Parent terms: is a physical disorder; is a neutropenia
Child terms with annotated genes: severe congenital neutropenia 13 (1); X-linked severe congenital neutropenia (2); severe congenital neutropenia 7 (1); autosomal dominant severe congenital neutropenia (3); severe congenital neutropenia 5 (1); severe congenital neutropenia 3 (1); severe congenital neutropenia 6 (2); severe congenital neutropenia 4 (1)
